Organism: Homo sapiens
Source: Harmonizome dataset ChEA Transcription Factor Targets
Set type: transcription factor
Association: target gene-transcription factor associations from low-throughput or high-throughput transcription factor functional studies
Measurement: association by data aggregation

Genes (706):
ARK2N ARMH3 B3GAT3 BAG6 BBIP1 BBS10 BEST1 BHLHE41 BIVM BLNK BLTP2 BNIP3 BRD10 BRD7 BSCL2 BTAF1 BTG1 BTG2 BTRC BZW1 C17orf75 C18orf32 C2orf69 C2orf76 C9orf40
C9orf78 CAB39 CACFD1 CALHM2 CALR CAND1 CAPN1 CAPZA1 CASP8 CATSPERZ CBLN3 CCDC106 CCDC15 CCDC86 CCDC88B CCDC93 CCL3 CCNT2 CCT6B CD247 CD53 CDADC1 CDC37L1 CDCA2 CDCA5
CDH11 CDK15 CDK18 CDV3 CEP290 CEP55 CEP63 CEP76 CEPT1 CFL1 CFLAR CHD1 CHD9 CHMP1B CHMP7 CHUK CIAO2B CIAPIN1 CIZ1 CLASP1 CLCN4 CLIC1 CLK1 CLMP CMTM3
CNNM2 CNNM3 CNOT1 CNOT11 CNOT2 CNOT3 COA5 COPB2 COPS5 COQ4 COQ9 COX15 CPEB3 CPNE2 CPSF6 CPSF7 CRLF3 CRYL1 CSDE1 CSF2RA CSNK1A1 CSNK2B CSPP1 CSTF2 CTDP1
CTDSP2 CTSB CTSH CUEDC2 CUTC CXCR4 CXCR5 CXXC1 CYB561D1 CYB5R1 CYB5R4 DAND5 DARS1 DBR1 DCAF1 DCLRE1A DDAH2 DDB1 DDX31 DDX39B DDX59 DDX6 DHPS DHRS11 DIPK2A
DLEU2 DLGAP2 DNAI7 DNAJC13 DNAJC4 DNASE2 DOLK DPAGT1 DPH5 DPM2 DPYSL2 DRAM2 DSTYK DUSP5 DUSP6 DUSP7 DXO DYNC1LI2 DYNC2I2 DYRK2 DYRK3 EEA1 EEF1A1 EEF1AKMT1 EEF1G
EEIG2 EHBP1L1 EHMT2 EIF3A EIF5B ELK4 EML3 EPG5 EPN1 ERAL1 ERGIC2 ERLIN1 ERMP1 ERVW-4 ESRRA EVI2B EXTL2 EXTL3 EYA1 FAABTP FADS3 FAM168B FAM204A FAM78A FARSA
FAU FBXL15 FBXO38 FBXW4 FDFT1 FECH FEN1 FERMT3 FHIP2A FIBP FIZ1 FKBP2 FLI1 FLOT1 FMNL2 FNBP1 FNDC8 FOXRED1 FRAT1 FTH1 FUT2 FZD7 GADD45GIP1 GALNT4 GGNBP2
GLE1 GLIPR1 GLS GMPR2 GNAI3 GNAQ GNG3 GNS GOT1 GOT2 GPAM GPANK1 GPR137 GPSM3 GRAMD1B GRPEL2 GSTO1 GTF2H4 GTF3C4 HDIP1 HEATR6 HIBCH HIF1AN HINFP HIPK1
HLA-A HLA-DMA HLA-DOB HMBOX1 HMGA2 HMGXB3 HNRNPUL2 HOOK2 HPS6 HSPA8 HSPD1 HSPE1 HYLS1 HYOU1 IBTK IER2 IER3 IER3IP1 IER5 IFT46 IKBKE IL10RA IMP4 INCENP INSIG2
INTS6 INTS9 ISOC2 ITFG1 JAK2 JUNB KANSL3 KAT5 KATNB1 KAZALD1 KCTD18 KCTD9 KDSR KHNYN KIF11 KIF21B KLF9 KLHL12 KLHL42 KMT2A KMT5C KPNA3 KRT3 LACTB2 LAMTOR5
LATS2 LDB1 LDLRAD4 LEMD3 LENG8 LENG9 LEPR LIG3 LIPA LMAN2 LRIF1 LRIG2 LSM2 LST1 LTBP3 LYL1 LYPLA1 LYZ MAGI3 MAIP1 MALAT1 MALT1 MAN1A2 MAN2B1 MAP3K11
MARK2 MATCAP2 MBD2 MDC1 MDM2 MDM4 MED21 MEX3C MFSD6 MITD1 MMS19 MN1 MOB4 MON2 MORF4L1 MPEG1 MPHOSPH8 MPPE1 MRM1 MRPL16 MRPL30 MRPL42 MRPL49 MRPL57 MRPS35
MS4A7 MSANTD2 MSH5 MSL2 MSRA MT-TL1 MTA2 MTMR11 MTMR9 MUS81 MXI1 MYADM MYO18A NAA40 NAB1 NABP1 NAE1 NAIF1 NARS1 NCAPD3 NCOA2 NEAT1 NEDD4 NELFE NEU1
NEURL3 NF1 NFATC1 NFKB2 NFKBIL1 NFRKB NHLRC2 NIF3L1 NLK NLN NLRX1 NMNAT3 NMRK1 NOTCH2 NOTCH4 NRAS NRM NT5C2 NTMT1 NUAK2 NUCKS1 NUDT21 NUDT22 NUDT4 NUP107
NUP188 NUP214 NXF1 ODF2 OGA OGFOD1 ORMDL1 OSBP OSBPL8 OSTF1 OTUB1 PABIR1 PACS1 PAFAH1B2 PARP3 PARP4 PATL1 PBX2 PCNX3 PCSK7 PDCD4 PGAM1 PHF12 PHIP PHKB
PHTF1 PIAS2 PIGS PIP5K1B PLEKHB2 PLSCR1 PLXNC1 PMP22 PMS1 POC1B POGLUT2 POLDIP2 POMT1 PPFIBP1 PPIL3 PPM1H PPP1R12A PPP1R12C PPP2R5B PPP6R1 PPT2 PRB2 PRB4 PRDX2 PRDX5
PRKG1 PRPF31 PRPF38B PRRC2A PRRT1 PSMB5 PSMB8 PSME3IP1 PSMG2 PSPC1 PTAR1 PTEN PTGES2 PTK2B PTPA PTPN18 PTPN2 PUM3 RAB11FIP2 RAB1B RAB3IL1 RAB7B RAD23A RAD51 RAD54L2
RALB RANBP6 RAP1B RASA2 RASSF3 RASSF5 RB1CC1 RBFA RBL2 RBM15 RCN1 RDH10 RDH13 RDH16 RELA RELCH RESF1 REXO4 RFX3 RNASEH2B RNF149 RNF214 RNF5 RNF7 RNLS
RNPC3 ROM1 RPL23A RPL28 RPL29 RPL31 RPL7 RPL7A RPS25 RPS5 RPS9 RRP9 RSBN1 RSPRY1 RTN3 RUMY1 S1PR1 SAC3D1 SACS SAP18 SART1 SATB2 SCAMP5 SCARNA17 SCARNA2
SCYL1 SDF2 SDHAF2 SEH1L SEMA4C SERPIND1 SET SETDB2 SF1 SF3B1 SFR1 SGK3 SGMS1 SH3PXD2A SHOC2 SHTN1 SIAH1 SIDT2 SINHCAF SIPA1 SKA3 SKIC2 SLC15A3 SLC16A1 SLC17A5
SLC25A25 SLC25A28 SLC26A2 SLC30A7 SLC35E3 SLC35F5 SLC37A2 SLC39A10 SLC3A2 SLC66A2 SLC67A2 SLC71A1 SMAD4 SMAD7 SMARCA2 SMNDC1 SNAI1 SNHG5 SNHG6 SNORD42A SNORD42B SNORD4A SNORD87 SNRPE SNX14
SNX15 SNX20 SPRYD7 SPTAN1 SRGAP2 SRPRA ST6GALNAC6 ST7 STAG1 STAMBPL1 STIP1 STK17B STKLD1 STN1 STRIP1 STT3A STXBP3 SUFU SUMO1 SUPT6H SURF4 SUZ12 SYVN1 TADA2A TAF13
TAF6 TBC1D13 TBC1D15 TBC1D8 TBK1 TBXT TCEA1 TCF4 TCF7L2 TEFM TENT4B TENT5A TEX264 TEX30 TGFBRAP1 THAP2 TINF2 TJP2 TKFC TLE4 TM9SF3 TMBIM4 TMEM131 TMEM132A TMEM150B
TMEM179B TMEM183A TMEM223 TMEM237 TMEM258 TMEM70 TMEM97 TMTC3 TNFAIP1 TNFRSF11A TNKS2 TNPO2 TOPBP1 TOR1A TOR1B TPP2 TRAM2 TRAPPC4 TRIM28 TRIM33 TRIM39 TRIM8 TRIR TRMT112 TRUB2
TSC1 TSGA10 TSN TTC9C TTF1 TUBB TUBB6 TXNDC9 TXNL1 TXNL4A TYW5 U2AF2 UBA5 UBASH3B UBE2N UBE2S UBE2W UBE4A UBTD1 UBXN1 UBXN4 UHRF2 UNC50 USB1 USP15
USP20 UTP6 UXS1 VARS1 VARS2 VAV3 VCPIP1 VEGFB VMA12 VMA22 VPS26B VPS37C VPS4B VPS51 VTI1A WBP1 WDFY2 WDR47 WDR5 WDR74 WDR77 WDR82 WHR1 WSB1 ZBTB12
ZBTB38 ZBTB44 ZCCHC2 ZDHHC12 ZDHHC17 ZDHHC6 ZFAND5 ZFC3H1 ZFP91 ZFPL1 ZFYVE27 ZMYM2 ZNF207 ZNF274 ZNF281 ZNF319 ZNF324 ZNF395 ZNF451 ZNF518A ZNF524 ZNF580 ZNF606 ZNF628 ZNF784
ZNF787 ZNF8 ZNF830 ZNF865 ZNG1A ZNHIT2

Gene list: ASXL1
additional sex combs like transcriptional regulator 1. This gene is similar to the Drosophila additional sex combs gene, which encodes a chromatin-binding protein required for normal determination of segment identity in the developing embryo. The protein is a member of the Polycomb group of proteins, which are necessary for the maintenance of stable repression of homeotic and other loci. The protein is thought to disrupt chromatin in localized areas, enhancing transcription of certain genes while repressing the transcription of other genes. The protein encoded by this gene functions as a ligand-dependent co-activator for retinoic acid receptor in cooperation with nuclear receptor coactivator 1. Mutations in this gene are associated with myelodysplastic syndromes and chronic myelomonocytic leukemia. Alternative splicing results in multiple transcript variants. [provided by RefSeq, Sep 2009] (NCBI Entrez Gene Database, 171023)
Link: http://www.ncbi.nlm.nih.gov/gene/171023
